# regulation of kainate selective glutamate receptor activity

Organism: Homo sapiens
Source: miEAA, miRPathDB GO Biological process mature

microRNAs (1):
hsa-miR-21-5p
